retinal drusen
Xenopus tropicalis, Alliance of Genome Resources disease annotations

Colloid or hyaline bodies lying beneath the retinal pigment epithelium. They may occur either secondary to changes in the choroid that affect the pigment epithelium or as an autosomal dominant disorder of the retinal pigment epithelium.

Identifier: DOID:2569
Parent terms: is a degeneration of macula and posterior pole; is a retinal degeneration
Child terms with annotated genes: Doyne honeycomb retinal dystrophy (1); basal laminar drusen (3)
Evidence codes: IEA electronic annotation

Associated genes (3):
- cfh (complement factor H): implicated via orthology, IEA based on CFH (Hsa)
- LOC100497496 (coagulation factor XIII B chain): implicated via orthology, IEA based on CFH (Hsa)
- svep1l (sushi, von Willebrand factor type A, EGF and pentraxin domain containing 1 like): implicated via orthology, IEA based on CFH (Hsa)

Further genes annotated to more specific terms (1):
efemp1
